Organism: Homo sapiens
Source: Enrichr library Elsevier Pathway Collection
Set type: genes taking part in a curated pathway
Resource: http://www.transgene.ru/disease-pathways/

Genes (41):
AKT1, BRAF, CCND1, CDK4, CDK6, CDKN1A, CDKN2A, EGF, EGFR, ELK1, EPAS1, ERBB2, ETS1, FKBP1A, GRB2, GSK3B, HIF1A, IDH1, ITPR1, MAP2K1, MAP2K2, MAPK1, MAPK3, MDM2, MTOR,
MYC, NF1, PDGFA, PDGFB, PDGFRA, PDGFRB, PDPK1, PLCG1, RAF1, RB1, SHC1, SOS1, STAT1, STAT3, TGFA, TP53

Set: Astrocytoma
